microRNA set: RP11-483P21.3
Species: Homo sapiens
Database: miEAA, NPInter mature

microRNAs (1):
hsa-miR-106a-3p
